Organism: Rattus norvegicus
Source: Rat Genome Database disease ontology annotations
Evidence codes: IAGP association of genotype and phenotype; IDA direct assay; IEP expression pattern; IMP mutant phenotype; ISO sequence orthology

Genes annotated directly (196):
- Abcc8: ISO PMID:17673715
- Abo: ISO from CTD PMID:29531354
- Acan: treatment, IDA PMID:24664200
- Ace (angiotensin I converting enzyme): IMP PMID:21901125; ISO from GAD PMID:15118671; ISO from CTD PMID:15534175 | treatment, ISO PMID:15256675
- Ache: disease progression, ISO PMID:20464061
- Adamts12: susceptibility, ISO PMID:22990015
- Adamts2: susceptibility, ISO PMID:22990015
- Adipoq: ISO PMID:19699724; ISO PMID:20047566
- Adm (adrenomedullin): IEP PMID:21695352
- Ager (advanced glycosylation end product-specific receptor): susceptibility, ISO PMID:16728681 | treatment, IDA PMID:21683770
- Agt: ISO from GAD PMID:15118671 | susceptibility, ISO PMID:11754397; ISO PMID:17299437
- Agtr2: IMP PMID:19246705
- Agxt2: ISO PMID:25245031
- Ahsg: ISO PMID:19029462
- Akt1 (AKT serine/threonine kinase 1): disease progression, ISO PMID:19440551
- Alb: ISO from CTD PMID:14514741 | disease progression, ISO PMID:8291969
- Aldoc: ISO PMID:17053973
- Alox5ap: IEP PMID:17922411; ISO from GAD PMID:15118671; ISO PMID:19373490
- Angpt1 (angiopoietin 1): IEP PMID:11822892; IEP PMID:17356562
- Angpt2: IEP PMID:15637314
- Ank2: ISO from CTD PMID:29531354
- Apoa1: ISO from CTD PMID:19433014
- Apod: IEP PMID:17851453
- Apoe: ISO from GAD PMID:15118671
- Apoh: ISO PMID:14595478
- Ascl1: IDA PMID:16730914
- Avp: ISO PMID:15897635
- Bche (butyrylcholinesterase): ISO PMID:20464061
- Bcl2l1: ISO PMID:17301160
- Bdnf: treatment, IEP PMID:34284448
- Bmp4: IMP PMID:16730912
- C5h1orf167: ISO PMID:31175347
- Casp2: IEP PMID:12067235
- Casp3: IEP PMID:18463494
- Cast: IDA PMID:20116408
- Casz1: ISO from CTD PMID:29531354
- Ccl2 (C-C motif chemokine ligand 2): IEP PMID:18473828; ISO PMID:15308783
- Cd40: ISO PMID:20456428
- Cd44: IEP PMID:16837837
- Cd63: ISO PMID:19233449
- Cdk6: ISO from CTD PMID:29531354
- Cfh: IEP PMID:21695352
- Col4a1 (collagen type IV alpha 1 chain): ISO PMID:16374828
- Csf3: ISO PMID:17656664
- Cspg4: IEP PMID:21951366
- Ctnnb1: ISO PMID:18241848
- Cxcl1: IEP PMID:21124781
- Cxcr3: ISO from CTD PMID:12374626
- Cyp11b2: ISO PMID:15894891
- Cyp11b3: ISO PMID:15894891
- Edn1: ISO from CTD PMID:20083630
- Ednra: IMP PMID:17597600; ISO from CTD PMID:29531354
- Enpp1 (ectonucleotide pyrophosphatase/phosphodiesterase 1): susceptibility, ISO PMID:23422753
- Ephx2: IAGP PMID:18086949 | susceptibility, ISO PMID:18323494; ISO PMID:20065888
- Erbb4: IEP PMID:15694257
- Esr2: treatment, IDA PMID:24406718
- F12: susceptibility, ISO PMID:15232129
- F13a1 (coagulation factor XIII A1 chain): ISO PMID:11692020
- F2: ISO from ClinVar PMID:14629473; ISO from CTD PMID:15534175; ISO PMID:21512172
- F5: ISO from ClinVar PMID:11950065; ISO from CTD PMID:15534175
- F8: ISO PMID:15202164
- Fabp2: ISO PMID:10946885
- Fbn1: ISO from ClinVar PMID:10533071
- Fcgr2a: susceptibility, ISO PMID:19357503; ISO PMID:20034444
- Fga: ISO from CTD PMID:29531354
- Fgb: ISO from GAD PMID:15118671 | susceptibility, ISO PMID:18278190; ISO PMID:24107890
- Fgg: susceptibility, ISO PMID:18278190
- Foxf2: ISO from CTD PMID:29531354
- Gas6: ISO PMID:15108283
- Gfap: severity, ISO PMID:19959621
- Gfra1: IEP PMID:11476594
- Gpx3: ISO PMID:10446087
- Gstm1: susceptibility, ISO PMID:23590899
- Hdac1: IEP PMID:24657831
- Hdac2: IEP PMID:24657831; ISO PMID:31465536
- Hdac4 (histone deacetylase 4): IEP PMID:24657831
- Hdac9: ISO from CTD PMID:22306652
- Hgf: treatment, IDA PMID:16421510
- Hmgcr: IMP PMID:16316970; ISO PMID:16316970
- Hmox1: ISO PMID:14753445
- Hp: ISO PMID:12468764; ISO PMID:24567965
- Hspa1a (heat shock protein family A (Hsp70) member 1A): ISO PMID:15992611
- Hspa1b (heat shock protein family A (Hsp70) member 1B): ISO PMID:15992611
- Htr4: ISO from CTD PMID:7886817
- Icam1: ISO from CTD PMID:20083630 | treatment, IMP PMID:10066862
- Ifng: ISO PMID:31465536
- Igf1 (insulin-like growth factor 1): IEP PMID:15567334 | severity, ISO PMID:16882751
- Igf1r: ISO PMID:18477064
- Il10 (interleukin 10): IEP PMID:23981596 | severity, ISO PMID:15894335 | treatment, IDA PMID:23786953
- Il18: IEP PMID:21171972
- Il1b: ISO from CTD PMID:10950380
- Il1rn: ISO from CTD PMID:12374626; ISO PMID:22781338
- Il4: ISO PMID:31465536
- Il4r: disease progression, ISO PMID:24386991 | susceptibility, ISO PMID:14615367
- Il6: ISO PMID:14512079; ISO from CTD PMID:18319729
- Irf1: ISO from CTD PMID:12374626
- Itga2: susceptibility, ISO PMID:25207168
- Itga2b: IMP PMID:15678115; ISO from CTD PMID:9445356
- Itgam: treatment, IMP PMID:12805500
- Itgav: ISO from CTD PMID:9445356
- Itgb3: IMP PMID:15678115; ISO PMID:20846430; ISO from CTD PMID:9445356
- Jak2: IMP PMID:18079966
- Kcnk3: ISO from CTD PMID:29531354
- Kdr (kinase insert domain receptor): IMP PMID:20101028
- Kif5a: ISO from ClinVar PMID:27957547
- Kif6: ISO PMID:19752551
- Kl: ISO PMID:15677572
- Kng1: susceptibility, ISO PMID:26159646
- Kng2: susceptibility, ISO PMID:26159646
- Lcn2: ISO PMID:24916903
- Ldlr: susceptibility, ISO PMID:19589204
- Lif: IEP PMID:18042242
- Lrch1: ISO from CTD PMID:29531354
- Map3k7 (mitogen activated protein kinase kinase kinase 7): treatment, ISO PMID:33434616
- Mapk8: IDA PMID:10773432
- Mif: IEP PMID:19131653; ISO PMID:19131653
- Mir494: severity, ISO PMID:31465536
- Mmp1: ISO PMID:11720009
- Mmp12: ISO from CTD PMID:29531354
- Mmp2: IEP PMID:19840223; ISO PMID:16599837
- Mmp3: treatment, IEP PMID:24194350
- Mmp9: IEP PMID:16051896; IEP PMID:19556529; ISO PMID:16690896
- Mthfr: ISO from CTD PMID:15534175; ISO PMID:15652605
- Myh15 (myosin, heavy chain 15): ISO PMID:19752551
- Naa15: ISO from ClinVar
- Ndfip1: IEP PMID:22417925
- Ndufc2: IMP PMID:26888427 | susceptibility, ISO PMID:26888427
- Ndufc2<em2Mcwi>: IMP PMID:26888427
- Nedd4l: IEP PMID:22417925
- Nefl: ISO PMID:29967576
- Ngf: IMP PMID:19061539
- Nkx2-5: ISO from CTD PMID:29531354
- Nos1: IMP PMID:19408167
- Nos2: IEP PMID:21171972; ISO from CTD PMID:20083630
- Nos3: IEP PMID:18234158 | susceptibility, ISO PMID:25263931 | treatment, IEP PMID:29152647
- Nostrin: IEP PMID:11489260
- Nppa: susceptibility, ISO PMID:10525492; ISO PMID:15017020; ISO PMID:25452597
- Npy1r: IMP PMID:10891620
- Nr3c1: IDA PMID:20858282
- Ntrk2: treatment, IEP PMID:34284448
- Pak1: ISO PMID:17997827
- Paox: ISO from CTD PMID:16269634
- Pde3a: ISO from CTD PMID:29531354
- Pde4d: IEP PMID:17922411; ISO PMID:14517540; ISO PMID:16675738; 2 more
- Pde5a: IMP PMID:19729580
- Pdgfra: IEP PMID:15342968
- Pgf: ISO PMID:11939589
- Pik3cg: ISO PMID:21546487
- Pitx2: ISO from CTD PMID:29531354
- Pla2g7 (phospholipase A2 group VII): ISO PMID:19644070; ISO from CTD PMID:21356620
- Plat: ISO from CTD PMID:10171637; ISO PMID:17689411; ISO PMID:7477192
- Plau: ISO from CTD PMID:12742636
- Pon2: ISO PMID:12778447; ISO PMID:17406108
- Ppp1r15a: treatment, IDA PMID:24573692
- Prkaa2: ISO from CTD PMID:20847317
- Prkcd: IMP PMID:17350602
- Proz: ISO PMID:15879328
- Prpf8: ISO from CTD PMID:29531354
- Ptger4: ISO PMID:21965326
- Ptgs2: ISO PMID:15138244; ISO from CTD PMID:20083630
- Pth: ISO PMID:23460043
- Ptpn1: ISO PMID:32788467
- Retn: ISO PMID:19269054
- Rgs7: ISO from CTD PMID:29531354
- Rnls: ISO PMID:21964580
- RT1-Ba: susceptibility, ISO PMID:11798899
- RT1-Bb: susceptibility, ISO PMID:12373032
- RT1-Db1: susceptibility, ISO PMID:12373032
- S100b: severity, IEP PMID:17706250; ISO PMID:19959621
- Scnn1a: ISO PMID:15734793
- Sell: susceptibility, ISO PMID:21465128
- Selp: ISO PMID:20122276
- Serpine1 (serpin family E member 1): ISO PMID:11450024
- Sh2b3: ISO from CTD PMID:29531354
- Sh3pxd2a: ISO from CTD PMID:29531354
- Smox: ISO from CTD PMID:16269634
- Sod1: ISO from CTD PMID:10698074
- Src: IMP PMID:19741150
- Tbx3: ISO from CTD PMID:29531354
- Tgfa: IMP PMID:19248822
- Tgfb1: ISO from CTD PMID:12374626
- Thbd: ISO PMID:20581778; ISO PMID:21645225
- Timp1: IEP PMID:9472898
- Tlr4: ISO PMID:20001205
- Tnf: IEP PMID:21171972; ISO from CTD PMID:10950380 | susceptibility, ISO PMID:14615367
- Tnfrsf11b: ISO PMID:17258300
- Tnni3: ISO PMID:15604421
- Tspan2: ISO from CTD PMID:29531354
- Ucp2: ISO from CTD PMID:12858170; ISO PMID:12858170
- Vcam1 (vascular cell adhesion molecule 1): susceptibility, ISO PMID:12393616
- Vegfa: IEP PMID:11585245
- Vkorc1 (vitamin K epoxide reductase complex, subunit 1): ISO from CTD PMID:16549638
- Vwf: ISO from GAD PMID:15118671
- Wnt2b (Wnt family member 2B): ISO from CTD PMID:29531354
- Zcchc14 (zinc finger CCHC-type containing 14): ISO from CTD PMID:29531354
- Zfhx3 (zinc finger homeobox 3): ISO from CTD PMID:29531354

Shown not to apply (3):
- Il10 : no association, ISO PMID:16323614
- Itga2 : no association, ISO PMID:12871362
- Mthfr : no association, ISO PMID:9840906

Further genes annotated to more specific terms (274):
A2m, Ace2, Acvr1, Acvr2b, Adk, Adnp, Adora1, Ahsp, Aif1, Aifm1, Ak1, Aldh2, Aldh7a1, Alox5, Ang, Anxa1, Ap2b1, Apaf1, Apoa5, Apob, App, Aqp4, Ar, Arc, Arrb2,
Atf3, Atp2b2, Bad, Bax, Bcan, Bcl2, Becn1, Bhmt, Bnip3, Bnip3l, Brinp3, C1qtnf6, C3, Cacna2d1, Calca, Calcrl, Camk2a, Cartpt, Casp6, Casp9, Cbs, Ccl3, Ccl7, Ccr5, Cd36,
Cd86, Cd8a, Cdk5, Cldn5, Col4a2, Cort, Creb1, Crh, Crlf2, Crp, Crtc1, Ctsb, Cul4b, Cxcl10, Cxcl2, Cxcr2, Cybb, Cyp11b1, Cyp2e1, Cyp2r1, Dcx, Dicer1, Dnah11, Dnmt1, Dnmt3a,
Dynll1, Ece1, Egr1, Egr2, Egr4, Eif2s1, Elane, Eng, Epcam, Ephb2, Epn1, Epo, Ercc6, F11, F7, Fadd, Fgf2, Fgf21, Folh1, Fos, Fshb, G6pd, Gabra6, Gap43, Gapdh,
Gch1, Gdnf, Ghrl, Ghsr, Glul, Gnb2, Gp6, Gpnmb, Gpr17, Grin1, Grin2a, Grin2b, Grin3a, Grin3b, Grn, Grpel1, Gsk3b, Gsn, Gzmb, H19, Hamp, Has2, Hba-a1, Hdac5, Hif1a,
Hmgb1, Hnf1a, Hnmt, Hspa4, Hspd1, Htr2b, Htra1, Htra2, Hvcn1, Hvcn1<em2Mcwi>, Ifnb1, Igf2, Ikbkb, Il11, Il13, Il15, Il2, Il22, Il5, Il6r, Il6st, Il7r, Ina, Inhba, Ireb2,
Irf4, Irf8, Itga9, Junb, Kalrn, Kcnk6, Kcnn4, Kif11, Lig3, Lipg, Lta, Ltc4s, Mag, Map2, Map3k5, Mapk1, Mapk3, Mapt, Mdk, Meis2, Mgp, Mir107, Mir132, Mir140, Mir145,
Mir19a, Mir21, Mir210, Mir223, Mir29b1, Mir30a, Mir383, Mmp14, Mmp8, Msi1, mt-Co2, mt-Cytb, mt-Nd4, Mt3, Mtor, Mtr, Myrf, Nae1, Nampt, Ncam1, Ndufa13, Nefh, Nefm, Nes, Nfe2l2,
Nfkbia, Ngfr, Nod2, Notch3, Nox1, Npy, Nqo1, Nr1h3, Nrg1, Ogg1, Parg, Park7, Parp1, Pawr, Pbx1, Pdgfrb, Pdx1, Phactr1, Plaur, Pld1, Polb, Pon1, Ppp1r1b, Ppp2ca, Prcp,
Prkcg, Prkch, Proc, Pros1, Ptgis, Ptprz1, Rbfox3, Rbp4, Reln, Rgma, Rpl28, RT1-CE16, Runx1, S100a5, Scn7a, Serpinf1, Serping1, Serpinh1, Sh2d1a, Shh, Sirt1, Slc12a2, Slc1a2, Slc2a1, Slc6a1,
Slc9a1, Slpi, Smo, Snap91, Sod2, Sos1, Sphk2, Stat3, Tardbp, Tbxas1, Th, Tlr2, Tnfaip6, Tnfrsf1a, Tomm40, Tpcn2, Trem1, Tslp, Tyms, Unc13a, Upp1, Vim, Xdh, Xrcc1

Disease: stroke
A cerebrovascular disease that is characterized by disruption of blood flow to the brain resulting in damage to brain cells due to a lack of oxygen.
Identifier: DOID:0051061
Synonyms: Acute Cerebrovascular Accident; acute cerebrovascular accidents; Acute Stroke; Acute Strokes; Apoplexy; Brain Vascular Accident
Parent terms: is a cerebrovascular disease
Child terms with annotated genes: ischemic stroke (24); brain infarction (321); Lacunar Strokes (1)
